Phenotype: vacuolar morphology: abnormal (potassium hydroxide)
Species: Saccharomyces cerevisiae S288C
Database: Saccharomyces Genome Database phenotype annotations
Parent terms: is a vacuolar morphology: abnormal

Genes whose perturbation gives this phenotype (2):
- YCR099C (uncharacterized protein): null, classical genetics, severely damaged vacuoles and vacuoles with multiple dark inclusions in the null relative to wt in c PMID:39590716
- YOL160W (uncharacterized protein): null, classical genetics, increased vacuolar fragmentation in the null relative to wt in cells grown in alkaline conditions PMID:39590716
